GOBP__DE_NOVO_PYRIMIDINE_NUCLEOBASE_BIOSYNTHETIC_PROCESS
Mus musculus, MSigDB 2026.2.Mm, GO biological process

'de novo' pyrimidine nucleobase biosynthetic process

Exact source: GO:0006207

Members (8):
Cad, Cmpk1, Cps1, Dhodh, Mtor, Shmt1, Tyms, Umps
